MP_DECREASED_TROPHOBLAST_GIANT_CELL_NUMBER
Mus musculus, MSigDB 2026.2.Mm, Mammalian Phenotype Ontology

fewer than normal number of cells of the extraembryonic cell layer that contributes to the placenta

Exact source: MP:0001713

Members (54):
Thbd, Eomes, Brca1, Prdm1, Tead4, Cdx2, Aurkb, Rad54l2, Mfn2, Fen1, Tlk2, Egfr, Ddx3x, Met, Mdfi, Eny2, Alkbh1, Mga, Gt(ROSA)26Sor, Ehmt2, Fzr1, Mecr, Pdcd7, Mapk14, Birc5,
Exosc2, Ttpa, Gab1, Senp2, Tfap2c, Dnm1l, Egln1, Nup93, Cops2, Csde1, Vps4b, Pnpla6, Znhit1, Sall4, Pcgf6, Cul7, Rtel1, Il11ra1, Rybp, Naa10, Kansl3, Esrrb, Hgf, Tfdp1, Osbp,
Hand1, Epcam, Elavl1, Asb4
